GO term: regulation of epithelial cell differentiation
Species: Caenorhabditis elegans
Database: Gene Ontology annotations
Description: Any process that modulates the frequency, rate or extent of epithelial cell differentiation.
Identifier: GO:0030856
Parent terms: is a regulation of cell differentiation; is a regulation of multicellular organismal development
Regulates: regulates epithelial cell differentiation
Child terms with annotated genes: regulation of epidermal cell differentiation (3)
Aspect: biological process
Evidence codes: IMP mutant phenotype

Genes annotated directly (1):
- elt-2 (Transcription factor elt-2): involved in, IMP PMID:9659934

Further genes annotated to more specific terms (3):
lin-41, pash-1, frk-1
